Compound: CDK2-IN-23
Species: Homo sapiens
Database: Probes & Drugs

Targets (13):
- CCNB1 (cyclin B1): cellular pActivity 7.19
- CCND1 (cyclin D1): cellular pActivity 7.75
- CCND3 (cyclin D3): cellular pActivity 7.36
- CCNE1 (cyclin E1): cellular pActivity 9.54
- CCNH (cyclin H): cellular pActivity 6.33
- CCNT1 (cyclin T1): cellular pActivity 5.35
- CDK1 (cyclin dependent kinase 1): cellular pActivity 6.95
- CDK2 (cyclin dependent kinase 2): cellular pActivity 9.54
- CDK4 (cyclin dependent kinase 4): cellular pActivity 7.75
- CDK6 (cyclin dependent kinase 6): cellular pActivity 7.36
- CDK7 (cyclin dependent kinase 7): cellular pActivity 6.33
- CDK9 (cyclin dependent kinase 9): cellular pActivity 5.35
- MNAT1 (MNAT1 component of CDK activating kinase): cellular pActivity 6.33
